Organism: Homo sapiens
Source: Enrichr library Enrichr Users Contributed Lists 2020
Set type: gene lists contributed by users
Resource: https://maayanlab.cloud/Enrichr

Genes (1506):
PLAUR, TMEM52B, SP110, ABCC3, CDV3, MXD3, RRAS, QPRT, CXCL1, IFI30, SLC26A4, GREM1, MMD, TCAF1, IL33, NEDD9, GAMT, DHX9, TBC1D24, C1R, FOXM1, GLRX5, BASP1, EIF2B4, MCCC1,
SLC25A39, TM9SF2, CIDEB, SMS, ALPL, SLC22A10, HNRNPCL2, NRM, GSTM4, ACP1, TMEM82, PLEKHA8P1, KIDINS220, NOTCH3, MMP9, FHIT, AZI2, TRAF3, CYP51A1, HPGD, CSRNP2, MOGAT1, SPTAN1, NDE1, GJA1,
NDUFA2, GBP1, PLEKHF1, PPP1R1A, AGRN, IFITM3, DHRS11, STMN1, NT5DC2, IDH1, SMPDL3B, NUPR1, MRPL3, BTG2, NFS1, SLC12A6, SLCO4C1, TTC38, GREM2, OSBPL6, TLR2, PARD6G, INHBB, COL1A2, DNAJC11,
TM9SF3, SLC38A4, AJUBA, RNASE4, THNSL2, OSR2, SLC22A13, NIPSNAP1, SUPV3L1, ELMO3, SLC35B4, GRIK5, AKR1C1, DHX36, STAB1, CLDN15, ITGB4, MKKS, SFXN4, DLAT, ZNF185, RTN4IP1, SALL3, ZEB2, ALDH6A1,
DSE, SLC44A3, ITSN2, KCNJ10, SERPINF2, RHOB, SEC24D, TRAPPC6A, PAK6, TTYH3, FBN1, PFDN6, NUDT12, SOCS3, PCSK9, DDX42, ABCD3, ZBTB8A, ACADS, HACD1, BPGM, TBC1D1, GSR, RARA, FITM2,
FGL2, DDC, SFXN1, GCDH, ADAM22, TFEC, MAN1A1, KHK, AMOTL2, IGFBP7, ESM1, NRP2, ZFP36L1, STEAP4, BACE1, UBE2G1, RALGPS1, GIPC2, ATP4A, SH3BGRL3, ACOX1, GPX1, CXCL2, P2RY1, AKR1B15,
ACOT7, SLC2A3, TAP2, GADD45B, ATAD2, MAP4, MCL1, EIF1AX, JUN, SERPING1, CAT, CLDN8, LOXL2, AKR1C3, CDK1, SLC25A15, FTCD, SLC16A10, FN1, NDN, FAHD1, SEC14L1, ACO1, MTCH2, BIRC5,
ABHD6, ITGA1, NADSYN1, RHCG, NPHP4, BHMT2, PIK3R3, ICAM1, HAVCR1, DUSP1, SCO1, AQP2, MCM7, IBA57, PSMD14, NHSL1, SLC27A2, SLC6A12, AKR7L, ARIH1, ANKRD1, TTC36, HES6, HIGD1A, CSRP1,
ITGA3, SLC7A8, ACAT1, MSRB2, COA7, RBMS1, POR, ROGDI, TMEM50A, MCAT, F3, TBXA2R, OTUB1, DPT, PARVA, MEP1A, CROT, FAM110B, GBP3, ACOT8, USP30, FADS1, IL13RA1, POLA1, MAPK14,
CCDC120, CH25H, GABARAPL1, CYP1B1, LITAF, TGOLN2, IFNLR1, KYNU, SH3D19, WNK4, TNFRSF12A, PLA1A, SLC2A9, GSS, DARS2, NRF1, PDE8A, QDPR, KLK1, BCAT1, BAZ1B, SLC43A2, OXGR1, OTUD1, SLC23A3,
IPMK, GMPR, MPC2, CLCN4, CES2, KCNE1, SUCLG1, AGPAT3, SLC4A1, BCL2L11, YPEL2, AIFM3, SPRY1, DYNLL2, ALDH1A2, CYP4A22, ESR1, RBM11, ARPC1B, TPR, GCNT2, PCYT2, BCL9L, GSTM5, RASL12,
TNFAIP3, ITGB6, TNFRSF1B, SUGCT, CENPA, C1QTNF3, MED20, SLC16A2, RELL1, NNMT, MXRA7, WDR89, CYP2J2, RAB40AL, PALMD, ECI1, ZCCHC7, RBPMS2, CYP2C19, SVIP, SLC75A1, TM2D2, TSPAN1, DHRS1, APEH,
CLDN1, SLFN13, CLRN3, ALDH9A1, ZNF277, GRK5, SERPINB6, MRPS15, MRPS35, SLC39A11, MPZL1, FAT1, SPON2, DKK3, GALNT11, TYROBP, HSPD1, COQ9, RHBG, CALB1, KCTD10, PF4V1, DAB1, FASTKD4, SLC22A9,
SLC1A1, DPF3, FMO1, SERPINA10, MEDAG, PHYHD1, AMT, FBXO9, UQCRQ, WNT5B, BCL3, ITIH2, NDUFA5, EHHADH, CDKN2A, CCNA2, SERPINF1, SLC25A24, MMACHC, ENPP1, BUB1B-PAK6, STAU1, GSN, SH3GLB1, STAP1,
XYLB, PPIG, SBNO2, PHKB, SLC25A11, SF3B2, MAFF, RTN4, PRDX3, PYGB, NUDT4, ACKR3, HMMR, GAL3ST1, CRYL1, AP4B1, ANP32CP, CLDN4, UQCC1, EMX1, LARP4B, WDHD1, GGCT, NINL, DDX54,
ADAM10, AQP3, NOX4, TSPAN3, CTBS, GMDS, FGFR3, CPEB3, AK4P3, NDUFB9, RNF41, DUSP9, COL18A1, CDIP1, TMA16, RAB40A, PC, UROC1, DR1, ZC3HAV1L, DUSP6, PDGFD, AFG3L2, SCARA3, DYNC1LI2,
CSNK2A3, SULT1C2, MSANTD3, CHMP2B, H6PD, IGSF6, PRELP, IGSF11, SAP18, RIN1, COPZ2, NAA20, MRPL30, TAPBP, ADAMTS4, CISD2, CYC1, RAD23A, CCL2, WIPF1, MAP2K6, PPP1R14C, CTSF, CLDN10, ASL,
BCKDHA, RBM47, HOGA1, CRYZ, WWOX, CHPF, GPR176, CPT2, FOSL2, SLC25A45, SLC2A5, PNRC1, TMT1A, BOK, BRIP1, KL, AEBP1, ADK, CAPN6, DHX38, PDIA6, ZMAT3, CD68, SLC15A3, HLA-DQB2,
SPHK1, DHRS4, NUDT7, GPC1, HEMK1, POP5, RAB32, SLC25A10, TEK, EHD2, FGG, HOXD8, DHRS4L1, PNKD, UBR2, ERLN, ISCA1, COMT, PIGR, VPS41, NIT2, CSPP1, TMEM123, BRWD1, CTSC,
UQCR10, EP300, RHBDD2, SYN2, FGA, BSND, CASP5, CNNM1, AMN, SMIM5, CEBPB, SLC23A2, NDUFB5, STC1, BEX4, DPYS, CDC23, PLAU, DCN, LAPTM4B, MARCKS, ETFDH, HMGCS1, MICAL2, AOC1,
SORD, SPP1, NFKBIE, ENC1, ADAMTS2, MYO1F, PCCB, CRYGS, PRKCB, CD164, TTC22, MYOF, SLC16A1, BCKDHB, SURF4, SP1, AIF1, EPS15L1, KRT19, SPAG5, MSH6, TK1, NTPCR, CTXN1, NAP1L1,
IRF6, SLC5A2, IL6ST, LAD1, ARFGAP1, BCAM, EIF4EBP1, ECHDC3, RANBP3L, RPA1, CNDP1, ISOC1, NSUN4, DLST, OMD, CCL28, SDF2, MFAP5, DPEP1, JUND, RUNX1T1, TUFM, SRP72, ITGA5, MAPT,
NPHS2, RBSN, GYPC, VWA8, STARD7, SEMA4G, FOLR1, FMNL1, BPHL, PLIN5, UTP23, LOXL1, SLC45A4, TST, MRPL18, ZNRF2, CAPN2, PER2, PROX1, TMTC4, HADH, GSTA1, RASSF2, SNRPA1, FLVCR2,
NDUFA10, SEMA6A, JAG1, C5AR1, CARHSP1, AKAP12, DDAH2, EGF, MAFK, RITA1, APIP, FLOT2, UVRAG, SIRT5, TNFRSF1A, MIOX, LMBR1, KALRN, GNA14, IL10RB, CHIC2, FRZB, ABAT, PRC1, TACSTD2,
COLGALT1, PLEKHG2, PTDSS2, ROM1, LAMB2, PEX5, CACFD1, DDR2, NDUFC1, PLD4, STX7, SPIDR, GGA2, SMAD2, TNFRSF21, RGN, GDI2, HLA-DRB3, ARHGEF40, DCAF11, RTN4RL1, ECHDC1, RFTN1, TRAPPC3, LAPTM5,
CDK5, BDH2, PDE4DIP, EMP1, HSPB2, GATA6, EMCN, SDHD, RGS16, NAT8, COL14A1, CD53, POLL, CLCNKA, STRA6, TMED6, ATP6V1D, PPP1R15A, SUMO1, UNC5C, ATP6V1B2, SLC35C1, ACAA1, GALNT15, RND3,
SLC7A9, PCLO, CYP2C9, TGFBI, ZNF711, TCN2, GLIS2, UQCRC2, GRPEL1, LTBP2, TM7SF2, APOO, NAP1L3, HTR2B, CLINT1, FOXP2, CTHRC1, VIL1, MRPL55, ZSWIM7, PLCG2, COPS4, CD44, CORO1C, TMEM163,
RARRES1, CDCA3, NNT, IFNAR2, GHITM, ADCK1, DHRS4L2, ADAM19, FMO4, B2M, ABCA7, LYNX1, CRLF1, RUNX1, C5, BCL10, BIK, HNRNPCL1, PGK1, SNRPD1, ANXA2, INCENP, ALDH2, SSR1, IFI27L1,
ANK3, PDLIM1, SNX18, MTHFD2, SMOC2, FAM151A, EAF2, TBC1D13, STEAP1B, MMAA, PIGH, METTL8, PPP2CA, TRIP4, TULP3, SLC8A1, RAP1GAP, CWH43, THBS2, NPAS2, LGALS3, MRPL37, NDRG3, CRIP2, SLC7A1,
TWSG1, NSF, AHNAK, SLC6A18, LMNA, CMC2, SIRPA, ITGA11, GSTA5, BNIP2, PPFIBP1, TMEM86A, HK2, COLEC12, ALB, IFITM2, MDK, LAMC2, GALM, CALML4, SOWAHA, CD163, PCNA, NFKBIZ, PAIP1,
RCN3, TEF, MCM6, GRTP1, PLK1, LRP10, COA3, TMX2, ATP1B2, CHAF1A, NGDN, TIMCC, SDHC, TMEM98, BAG2, PRKCSH, SEMA4C, GM2A, PROC, MITD1, S100A4, ASS1, PLEKHO2, ENPP6, PKD2,
TCF25, ARF6, DCDC2, DNAJC6, RAB3IP, HLA-DRB5, MIS18BP1, PLBD2, SGMS1, MCM5, CRTAC1, CDH3, NAPEPLD, DUT, UPP2, CSTB, LASP1, ACADSB, POLE, SEPHS2, IRAK3, PHLDA3, SLC33A2, AFAP1, SNX19,
CD1D, EZH1, ABHD3, CGRRF1, GDA, TIMP2, ADRA1B, RNF123, BTD, PEX11B, SDC1, TFAP2B, ATF5, ACAD9, S100G, OXNAD1, PGM2L1, AGT, CA14, AKR1C2, CNN2, OCLN, ENTPD2, CFH, MRPS7,
NDUFB2, PSIP1, KLF7, CRISPLD2, ACAD8, CDT1, PEBP1, SLC37A4, LSM2, NAPRT, DNMT1, RHOG, SPPL2A, POMGNT1, PLK2, CMTM3, CXCL16, FST, MYH10, VDAC1, TUBA1A, EXT1, UBE2C, EVC2, GABARAPL3,
SCIN, MAP7D1, SLC12A4, AAGAB, LAMTOR5, CLN8, TGFB1I1, DEPDC7, NOC4L, ARHGAP44, ARG2, MYO9B, BTG1, SEC61G, PLA2G4A, PSMB9, SCP2, THBS1, SLC1A3, SLC25A13, APOC3, IL4R, OSMR, TMEM43, WTIP,
ACP6, CSF1, NDFIP2, FAM111A, FLNA, SLC2A14, PPL, IDH3B, EVI2A, CTSK, SH3GL2, BIN2, SLC22A25, GOT1, GSTM1, TMEM178A, SLIT3, LYPLA1, AURKAIP1, PPP1R9A, SCLY, SLC35G1, CYP4A11, DOCK2, SCEL,
RAB40B, TNFAIP1, GPNMB, GATA2, PPP1R3B, UBE2L6, TLE2, C1QTNF2, TMEM207, SLC51A, TLCD1, MICALL2, CPNE4, AXIN2, FGGY, MYADM, TM4SF1, ITGB2, PIPOX, SLC20A1, MMP23B, ABCG1, ANXA2P2, SLC13A3, CHMP1B,
PHIP, GUCA2B, ELF3, HAO2, LRRC8D, SCRN1, CHCHD4, COL15A1, ADAMTSL2, TCTN2, DEFB1, NKD2, CAMK1D, ZYX, ECHDC2, TIGD2, FOXRED1, TAOK3, PPP1R18, HSPB8, ZNF703, HPN, FBXO44, KCNJ1, HSD11B2,
RCL1, MRPS26, FBXO3, SERPINA3, CEBPD, AHCY, EGR1, CDC50B, TMPRSS2, ABCA1, VIM, SLC17A5, CRBN, EBP, FXYD2, AMFR, FSTL1, LRRFIP1, STX11, SLC22A12, CDHR2, MINPP1, FLAD1, AVPI1, CXCL3,
SRPX2, TUBB, SLC6A9, TIPIN, CCDC17, TMEM117, SLC2A13, MAP4K5, ITGB1, PBLD, S100A10, CDC42EP2, TMEM158, CCT5, NECAP1, TBC1D9, PER3, ARHGAP29, FAM114A1, PBXIP1, IFI27, HAGH, LRRK1, SPNS2, ADAMTS1,
BST1, RASGRP1, CDH16, STK17B, CD14, CA4, MAGIX, CERCAM, ASAP1, NRP1, C2CD2L, NAPSA, ANP32A, YBX3, APOE, P2RX4, EGFR, NPY1R, DCK, TGFB3, DUSP8, HNRNPCL4, SASH1, CD47, PCDH18,
GC, CIAO1, UGCG, FASTKD1, TPD52L1, PRLR, OLFML2B, PTH1R, MRC2, PTGFRN, SLC38A2, SNX10, TMEM139, CPLX2, SAV1, TSPO, RFX2, SIVA1, RIMBP2, PTPRD, ASNS, ARID5A, SMPD1, VILL, AK4,
MYH14, RNF145, CHST7, SNRPA, MRPL42, CYP2D7, SLC7A7, HLA-DRB1, MGAT1, HLX, PLEKHA8, CXCL14, ANK2, C1QB, MDH1B, JUNB, AHCYL2, COL4A2, F2R, PCBP3, DNAJC12, ACOT4, IER5, IVD, MSI2,
NUDT19, MRPL21, MECOM, GRB14, ARSA, PIM1, G6PC3, NDUFS2, HMGCL, HOOK2, YBX1, SFRP1, ATP6V1C2, FAM43A, SCRN2, MSRA, IFI27L2, ESYT1, CP, CRTAP, PECR, TIMP1, DLD, ATP6V1G3, RYK,
ANKRD6, HLA-DQB1, LOX, ANXA5, PDK2, QRSL1, ECI2, EBPL, SLC46A3, NCKAP1L, ETFA, ESRRA, CADM1, PF4, HTRA1, MLEC, CYP2C18, KNSTRN, SEMA5A, HSP90B1, PEA15, DHODH, ASB15, NFIL3, GCH1,
SLC22A8, C1QC, PLLP, HACD3, RNF144A, RPP30, TUBB2B, CLCNKB, CMBL, HBEGF, TMF1, NUDT6, ANXA1, TMBIM6, COQ10A, GDF15, VCL, FZD1, CEP170, PCDH7, PXMP4, CYP2D6, LCN2, THRSP, PTER,
MFAP4, RALGDS, L3MBTL3, HAAO, NAB1, TRPV2, TREH, GPT2, MSRB3, CCS, CYP27A1, TIMM17A, DMGDH, XPNPEP2, CITED2, PDHA1, DNAJA2, RAD51C, MRPS23, BST2, PHF11, LACTB2, STX17, BPNT1, PROM1,
FPGS, BAIAP2, C3, MYO1E, ATP6V1B1, TIMMDC1, HNRNPM, RASA3, VGLL3, TMPO, SLC31A1, ADNP2, TPM2, GRINA, MECR, COX19, SURF2, COX10, PHLDA1, TRPM7, COL1A1, LYPLAL1, ACTB, TMEM208, FH,
TNC, IGFBP5, NMRK1, SFXN5, NPDC1, SFR1, ADTRP, P2RY6, TAL2, HNRNPD, P4HA1, ANXA3, MAPK4, PHF20, FBLIM1, LRRC75A, TGIF1, GLIPR2, SLC35A3, NMI, SLC30A2, KCTD11, PEX3, ANLN, AKR7A3,
ATPAF1, PRDX1, FXYD5, TSLP, PANX1, CTSS, IL1R1, SMTNL2, RRAD, PLP2, DCAF8, PDK4, CAD, AKR1C4, PCCA, THEMIS2, CDCA8, CYS1, ITGB5, SNX33, KMT2C, GOSR2, REEP6, CAPG, MDH1,
KAZN, CPXM2, BCL2L1, POLDIP2, S100A11, COQ3, PTGR2, SNRPD2, EFHD1, PICALM, PRRT1, SLC12A1, AXL, ITGAV, PPARGC1B, DBP, FNDC3B, CD55, USH1C, UBD, SCOC, S100A6, MFN1, TUBB6, WNK1,
ETS2, CDKN2B, SLC22A2, PPP2R2B, LSS, RPRM, DEGS1, LYNX1-SLURP2, VCAN, CYP46A1, RRM1, PAQR9, PEX11G, ABHD4, SPARC, BSPRY, COL3A1, RWDD2B, VAMP8, SCAMP5, VOPP1, C8B, TMEM45A, TMEM174, EXOSC8,
ACSL3, MRPS16, GSTT1, OGFOD3, WDR1, CTTN, PANK1, IFI44L, ILDR1, GBP2, PROCR, SLC22A5, PSPH, MRC1, RAB4A, HSP90B2P, ACSL1, BEND7, GCAT, DNASE1, FBLN1, AGXT2, ESYT2, MTRF1, ACSM5,
DIO1, AKR1B10, POMT1, VAT1, TMEM63B, AP5M1, SLC4A11, GCGR, KMO, STRIP2, CDKN2C, TPBG, PLOD3, SLC7A6, HSD11B1, CTSZ, IGFALS, FBLN2, PDPN, CCT6A, SCARA5, PSCA, ACKR5, ADGRA2, AZGP1,
HSD17B11, SLC16A11, HS6ST2, WDR72, TAP1, MOGAT2, DHFR, PCOLCE, ACOT12, SH3PXD2B, RHOQ, SLC23A1, SYK, SLC4A9, KLF6, GLDC, SREK1, CDH13, AGFG1, MIPEP, KIF22, MNS1, F13A1, SUOX, CSNK2A1,
GTF2H1, USP2, ACSS2, CLYBL, E2F1, NDRG2, HEMK2, LMNB1, KRTCAP2, MGP, ACTN1, VSTM4, AVPR1A, IGFBP4, EIF2B2, SYNE1, ATP6V1A, DPYSL3, NICN1, RAB33B, SLC34A2, LHFPL2, MDFIC, SMIM3, TMCO1,
SIGIRR, MCAM, CISD1, SFRP4, COX5B, RPAP2, CHD1L, PRODH2, PID1, AK2, LPAR1, CDHR5, TMEM72, HNRNPC, SAMHD1, STAT3, OGN, PAFAH1B3, PRKAG1, LIPA, ACTA2, ARL4C, TBC1D19, DDX25, TXNIP,
CORIN, NUP98, STEAP1, CDO1, GRHPR, ZFP36, NAT8B, AGTRAP, VASN, SLC12A3, SNX14, KLF5, MYO5A, SLFN11, MCM2, EPN3, ZFP37, CACNB4, DAPP1, CD40, BIRC3, SLC51B, FA2H, TAGLN, TXNRD2,
NLN, SERPINB1, SLC22A23, RAD51, ATP12A, TMEM263, SCNN1G, SERINC2, ALDH1A3, SLC35H1, ALDH1A1, COX7B, COQ4, PCSK5, RAMP1, DHFR2, COL27A1, CELF2, AKR7A2, EIF1AY, IL18R1, CFI, EPHX2, TPM4, KLHL3,
FIBIN, LRG1, CNKSR3, PTPN14, HSPB1, CNPY2, HEPACAM2, PSMB8, GSTA3, MTAP, MOB1A, ENTPD5, HIBADH, DUS1L, RETSAT, HLA-DRB4, CASP4, HSPA9, TMEM106A, RPA2, HEBP1, KNG1, FAM107B, C1S, RNF5,
COL8A1, GSTA2, SMIM15, CDKN1A, CAPN5, PRMT2

Gene list: all pkd sig.
